# aromatic-L-amino-acid decarboxylase activity

Organism: Macaca mulatta
Source: Gene Ontology annotations
Aspect: molecular function
Evidence codes: IBA biological aspect of ancestor; IEA electronic annotation

Catalysis of the reaction: L-amino acid + H+ = R-H + CO2.

Genes annotated directly (1):
- DDC (dopa decarboxylase): enables, IBA; IEA

Identifier: GO:0004058
Parent terms: is a carboxy-lyase activity
Child terms with annotated genes: 5-hydroxy-L-tryptophan decarboxylase activity (1); L-dopa decarboxylase activity (1)
